Gene set: TG(20:4(8Z,11Z,14Z,17Z)/18:1(11Z)/20:4(8Z,11Z,14Z,17Z))
Species: Homo sapiens
Database: Harmonizome dataset HMDB Metabolites of Enzymes
Link: http://www.hmdb.ca/metabolites/HMDB55581
Set type: metabolite
Association: protein-metabolite associations by manual literature curation
Measurement: association by literature curation

Genes (34):
MGLL, CEL, LIPG, CD36, LIPF, MTTP, APOA4, P4HB, LIPC, APOA1, APOC3, APOA5, DGAT2, LPL, DGAT1, SLC27A1, PNLIPRP1, APOB, CPT2, MOGAT1, CPT1A, MOGAT2, PNPLA3, CETP, APOE,
CPT1B, PNPLA4, LIPA, CES1, PNLIPRP2, PNLIP, MOGAT3, PLB1, LIPE
